Gene list: star
Organism: Homo sapiens
Source: Harmonizome dataset GeneRIF Biological Term Annotations
Set type: biological term
Association: gene-biological term associations from literature-supported statements describing functions of genes
Measurement: association by literature curation
steroidogenic acute regulatory protein. The protein encoded by this gene plays a key role in the acute regulation of steroid hormone synthesis by enhancing the conversion of cholesterol into pregnenolone. This protein permits the cleavage of cholesterol into pregnenolone by mediating the transport of cholesterol from the outer mitochondrial membrane to the inner mitochondrial membrane. Mutations in this gene are a cause of congenital lipoid adrenal hyperplasia (CLAH), also called lipoid CAH. A pseudogene of this gene is located on chromosome 13. [provided by RefSeq, Jul 2008] (NCBI Entrez Gene Database, 6770)

Genes (44):
- PRKAB1 (protein kinase AMP-activated non-catalytic subunit beta 1)
- AKAP1 (A-kinase anchoring protein 1)
- GDF9 (growth differentiation factor 9)
- TNF (tumor necrosis factor)
- FOS (Fos proto-oncogene, AP-1 transcription factor subunit)
- LONP2 (lon peptidase 2, peroxisomal)
- VDAC1 (voltage dependent anion channel 1)
- AAAS (aladin WD repeat nucleoporin)
- APP (amyloid beta precursor protein)
- APOA1 (apolipoprotein A1)
- CYP11B1 (cytochrome P450 family 11 subfamily B member 1)
- MIR27A (microRNA 27a)
- UBE2I (ubiquitin conjugating enzyme E2 I)
- LEP (leptin)
- CDK10 (cyclin dependent kinase 10)
- CCHCR1 (coiled-coil alpha-helical rod protein 1)
- USF2 (upstream transcription factor 2, c-fos interacting)
- NR4A1 (nuclear receptor subfamily 4 group A member 1)
- EGFR (epidermal growth factor receptor)
- NR5A1 (nuclear receptor subfamily 5 group A member 1)
- JAK2 (Janus kinase 2)
- INSR (insulin receptor)
- BMP15 (bone morphogenetic protein 15)
- HSD3B2 (hydroxy-delta-5-steroid dehydrogenase, 3 beta- and steroid delta-isomerase 2)
- PTGER2 (prostaglandin E receptor 2)
- LONP1 (lon peptidase 1, mitochondrial)
- HCRT (hypocretin neuropeptide precursor)
- BMPR1A (bone morphogenetic protein receptor type 1A)
- NR5A2 (nuclear receptor subfamily 5 group A member 2)
- JUN (Jun proto-oncogene, AP-1 transcription factor subunit)
- POMC (proopiomelanocortin)
- HCRTR1 (hypocretin receptor 1)
- FOXL2 (forkhead box L2)
- STARD3 (StAR related lipid transfer domain containing 3)
- INHBA (inhibin subunit beta A)
- MC2R (melanocortin 2 receptor)
- CCNL2 (cyclin L2)
- STAR (steroidogenic acute regulatory protein)
- CYP11A1 (cytochrome P450 family 11 subfamily A member 1)
- MRAP (melanocortin 2 receptor accessory protein)
- CYP19A1 (cytochrome P450 family 19 subfamily A member 1)
- BMP4 (bone morphogenetic protein 4)
- PPARG (peroxisome proliferator activated receptor gamma)
- AFG3L2 (AFG3 like matrix AAA peptidase subunit 2)
